Organism: Homo sapiens
Source: Probes & Drugs

Targets (15):
- ALDH1A1 (aldehyde dehydrogenase 1 family member A1): biochemical pActivity 4.55
- RAB9A (RAB9A, member RAS oncogene family): biochemical pActivity 6.3
- RORC (RAR related orphan receptor C): biochemical pActivity 5.25
- KMT2A (lysine methyltransferase 2A): biochemical pActivity 4.6
- HSD17B10 (hydroxysteroid 17-beta dehydrogenase 10): biochemical pActivity 4.6
- KDM4E (lysine demethylase 4E): biochemical pActivity 4.6
- NPC1 (NPC intracellular cholesterol transporter 1): biochemical pActivity 6.3
- MAPT (microtubule associated protein tau): biochemical pActivity 4.78
- TP53 (tumor protein p53): biochemical pActivity 5.1
- CASP1 (caspase 1): biochemical pActivity 4.9
- CASP7 (caspase 7): biochemical pActivity 4.9
- SMN1 (survival of motor neuron 1, telomeric): biochemical pActivity 5.5
- MEN1 (menin 1): biochemical pActivity 4.6
- GAA (alpha glucosidase): biochemical pActivity 4.4
- HPGD (15-hydroxyprostaglandin dehydrogenase): biochemical pActivity 4.55

Compound: PD228584
